GO term: ISG15-specific peptidase activity
Species: Mus musculus
Database: Gene Ontology annotations
Description: A thiol-dependent isopeptidase activity that cleaves ISG15 from a target protein to which it is conjugated.
Identifier: GO:0019785
Synonyms: ISG15-specific protease activity
Parent terms: is a cysteine-type peptidase activity; is a ubiquitin-like protein peptidase activity
Aspect: molecular function
Evidence codes: IEA electronic annotation; IMP mutant phenotype; ISO sequence orthology; ISS sequence or structural similarity

Genes annotated directly (1):
- Usp18 (ubiquitin specific peptidase 18): enables, IMP PMID:16139798; IMP PMID:16382139; ISS; IEA; 1 more
